immunodeficiency 49
Danio rerio, Alliance of Genome Resources disease annotations

A T cell deficiency characterized by T cell lymphopenia, low T-cell receptor excision circles, impaired T-cell proliferative responses, dysmorphic facial features, hypotonia and severe global developmental delay that has material basis in heterozygous mutation in the BCL11B gene on chromosome 14q32.2.

Identifier: DOID:0111979
Synonyms: IMD49; SCID, T CELL-NEGATIVE, B CELL-POSITIVE, NK CELL-POSITIVE, WITH INTELLECTUAL DISABILITY, SPASTICITY, AND CRANIOFACIAL ABNORMALITIES; severe combined immunodeficiency 49; severe combined immunodeficiency, T-cell-negative, B-cell-positive, NK-cell-positive, with intellectual disability, spasticity, and craniofacial abnormalities
Parent terms: is a autosomal dominant disease; is a T cell deficiency; is a severe combined immunodeficiency
Evidence codes: IEA electronic annotation

Associated genes (2):
- bcl11ba (BCL11 transcription factor B a): implicated via orthology, IEA based on BCL11B (Hsa)
- bcl11bb (BCL11 transcription factor B b): implicated via orthology, IEA based on BCL11B (Hsa)
